microRNA set: insulin-like growth factor binding protein complex
Species: Homo sapiens
Database: miEAA, miRPathDB GO Cellular component mature

microRNAs (5):
- hsa-miR-7977
- hsa-miR-567
- hsa-miR-4773
- hsa-miR-130b-3p
- hsa-miR-297
